PMC3564263-msb201265-s8.xls-Down-regulated genes-Oxygen And Reactive Oxygen Species Metabolism
Homo sapiens, Enrichr library Rummagene signatures

Study: PMC3564263
Set type: gene sets mined from supplementary tables of open-access papers
Resource: https://rummagene.com/

Labelled down (11):
- GSR (glutathione-disulfide reductase)
- PRDX1 (peroxiredoxin 1)
- AIFM1 (apoptosis inducing factor mitochondria associated 1)
- GLRX3 (glutaredoxin 3)
- EEF1G (eukaryotic translation elongation factor 1 gamma)
- ETHE1 (ETHE1 persulfide dioxygenase)
- MTA3 (metastasis associated 1 family member 3)
- ATOX1 (antioxidant 1 copper chaperone)
- PRDX6 (peroxiredoxin 6)
- GSTO1 (glutathione S-transferase omega 1)
- CLIC1 (CLIC family member 1)
